Phenotype: abnormal sporulation resulting in formation of two-spore ascus
Species: Schizosaccharomyces pombe
Database: PomBase single-locus phenotype annotations
Description: A sporulation phenotype that results in the formation of an ascus that has abnormal morphology and contains two diploid spores.
Identifier: FYPO:0000681
Synonyms: abnormal ascospore formation resulting in formation of two-spore ascus; abnormal sporulation resulting in formation of two-spore asci
Parent terms: is a abnormal sporulation resulting in formation of ascus with fewer than four spores

Genes whose perturbation gives this phenotype (13):
- cdc2 (cyclin-dependent protein kinase Cdk1/Cdc2): cdc2-N22 (amino_acid_mutation, Not assayed or wild type, microscopy) PMID:6581157; cdc2-N22 (amino_acid_mutation, Not assayed or wild type, microscopy) PMID:1896017
- dhc1 (dynein heavy chain, minus-end directed microtubule motor Dhc1): dhc1delta (deletion, microscopy) PMID:11907273
- dlc1 (dynein light chain Dlc1): dlc1delta (deletion, microscopy) PMID:11907273
- dma1 (mitotic spindle checkpoint ubiquitin ligase Dma1): dma1delta (deletion, microscopy) PMID:20826461
- fkh2 (DNA-binding forkhead transcription factor Fkh2): fkh2delta (deletion, microscopy) PMID:15777722
- int6 (translation initiation factor): int6delta (deletion, cell growth assay) PMID:11134033
- mes1 (protein Mes1): mes1delta (deletion, microscopy) PMID:8082199
- nda3 (beta-1 tubulin): nda3-KM311 (amino_acid_mutation, Not assayed or wild type, microscopy) PMID:9167972
- rec7 (meiotic recombination protein Rec7): rec7delta (deletion, microscopy) PMID:11156975
- rec8 (meiotic cohesin complex kleisin subunit Rec8): rec8-110 (unknown, Not assayed or wild type, cell growth assay) PMID:8536990
- ssm4 (dynactin microtubule-binding subunit, p150-Glued Ssm4): ssm4-deltaN (partial_nucleotide_deletion, Not assayed or wild type, microscopy) PMID:9167972; ssm4-KE (amino_acid_mutation, Not assayed or wild type, microscopy) PMID:9167972; ssm4delta (deletion, microscopy) PMID:9167972
- suc1 (cyclin-dependent protein kinase regulatory subunit Suc1): suc1-210 (unknown, Not assayed or wild type, microscopy) PMID:16453733; suc1+ (wild_type, Overexpression, microscopy) PMID:16453733
- tht1 (nuclear membrane protein Tht1): tht1-1 (partial_amino_acid_deletion, Not assayed or wild type, microscopy) PMID:9442101
